Organism: Homo sapiens
Source: miEAA, NPInter mature

microRNAs (1):
- hsa-miR-106a-3p

microRNA set: RP3-323P24.3
